Organism: Mus musculus
Source: miEAA, GO Annotations indirect mature

microRNAs (69):
- mmu-miR-466q
- mmu-miR-1195
- mmu-miR-344d-3p
- mmu-miR-370-3p
- mmu-miR-181a-5p
- mmu-miR-1912-3p
- mmu-miR-466k
- mmu-miR-466m-3p
- mmu-miR-410-3p
- mmu-miR-9-5p
- mmu-miR-324-3p
- mmu-miR-34b-5p
- mmu-miR-590-5p
- mmu-miR-25-3p
- mmu-miR-5135
- mmu-miR-92b-3p
- mmu-miR-32-5p
- mmu-miR-1a-3p
- mmu-miR-541-5p
- mmu-miR-1931
- mmu-miR-217-5p
- mmu-miR-467f
- mmu-miR-21a-5p
- mmu-miR-17-5p
- mmu-miR-141-3p
- mmu-miR-1199-5p
- mmu-miR-5101
- mmu-miR-1960
- mmu-miR-30e-5p
- mmu-miR-19b-3p
- mmu-miR-3082-5p
- mmu-miR-363-3p
- mmu-miR-24-3p
- mmu-miR-466o-3p
- mmu-miR-375-3p
- mmu-miR-344e-3p
- mmu-miR-669c-3p
- mmu-miR-3089-5p
- mmu-miR-15a-5p
- mmu-miR-122-5p
- mmu-miR-188-5p
- mmu-miR-543-3p
- mmu-miR-301b-3p
- mmu-miR-367-3p
- mmu-miR-466d-5p
- mmu-miR-26a-5p
- mmu-miR-466l-5p
- mmu-miR-679-3p
- mmu-miR-5104
- mmu-miR-362-3p
- mmu-miR-125b-2-3p
- mmu-miR-329-3p
- mmu-miR-99b-5p
- mmu-miR-758-3p
- mmu-miR-206-3p
- mmu-let-7b-5p
- mmu-miR-92a-3p
- mmu-miR-7a-5p
- mmu-miR-466i-5p
- mmu-miR-1896
- mmu-miR-466i-3p
- mmu-miR-139-5p
- mmu-miR-128-3p
- mmu-miR-425-5p
- mmu-miR-466f-3p
- mmu-miR-666-3p
- mmu-miR-340-5p
- mmu-miR-466l-3p
- mmu-miR-149-5p

microRNA set: translation regulator activity (GO:0045182)
